Organism: Arabidopsis thaliana
Source: Gene Ontology annotations
Aspect: molecular function
Evidence codes: IBA biological aspect of ancestor; IEA electronic annotation

Genes annotated directly (2):
- P5CS2 (delta 1-pyrroline-5-carboxylate synthase 2): enables, IEA; IBA
- P5CS1 (delta1-pyrroline-5-carboxylate synthase 1): enables, IEA; IBA

GO term: glutamate-5-semialdehyde dehydrogenase (NADP+) activity
Catalysis of the reaction: L-glutamate 5-semialdehyde + NADP+ + phosphate = L-glutamyl 5-phosphate + H+ + NADPH.
Identifier: GO:0004350
Synonyms: glutamate-phosphate reductase activity; glutamylphosphate reductase activity
Parent terms: is a oxidoreductase activity, acting on the aldehyde or oxo group of donors, NAD or NADP as acceptor
